intramolecular oxidoreductase activity, transposing S-S bonds (GO:0016864)
Caenorhabditis elegans, WormEnrichr library Coexpression Predicted GO Molecular Function 2018

Set type: genes predicted for the term from their co-expression with genes already linked to it

Genes (200):
T16G12.1, R09E10.5, glt-1, F35H10.10, B0395.3, asb-2, inx-16, lin-17, AC3.5, ZC190.4, atgp-1, eat-6, nep-2, tdo-2, unc-51, acn-1, gsnl-1, cbs-1, nhl-1, ribo-1, ctsa-3.1, T10H10.2, gap-2, famk-1, ptc-3,
exc-7, moe-3, acox-1.4, let-413, sec-23, pcp-3, cpr-5, lrp-1, lipl-6, zmp-2, hyl-2, pcp-2, Y73E7A.8, klc-2, T04B8.5, pat-4, dpyd-1, let-268, fut-8, C05C8.7, ges-1, eat-17, tub-2, elo-3, cpt-4,
K02G10.5, alh-3, F38A1.8, bus-4, calu-1, cst-2, ugt-48, F26A10.2, apy-1, mbl-1, pdi-3, inx-5, ZK686.3, inx-13, dpy-19, fce-1, acdh-10, cyn-5, dhcr-24, myrf-2, pdi-2, hsd-3, unc-78, B0198.3, daf-9,
alg-1, acox-1.6, haf-9, adk-1, hex-2, pst-1, stt-3, sca-1, kcc-1, dnpp-1, lin-42, crt-1, eps-8, csq-1, C18B2.5, ugt-57, imp-2, mrp-3, C14B9.2, stau-1, R03E9.2, T12E12.6, uggt-1, arf-5, ugt-65,
chd-3, bli-3, slc-36.2, phy-2, K02F3.2, syg-2, vha-11, F13D11.4, gck-4, egl-44, zipt-7.2, unc-32, ver-3, cyn-6, bre-1, pan-1, set-27, aat-3, dpy-18, acox-1.2, dapk-1, unc-116, sma-5, C38H2.2, dnj-7,
gly-5, mca-1, F47B7.2, esyt-2, C14H10.3, ebp-1, mct-6, Y16B4A.2, tba-8, gly-11, Y71G12B.17, ttyh-1, eef-1A.1, mboa-1, got-1.2, pcp-4, dkf-1, spl-1, grd-2, nhx-9, cpd-1, eelo-2, vha-12, mrp-5, gon-1,
best-14, acaa-2, Y39G8B.1, peb-1, aco-1, amt-4, blmp-1, bus-8, F49E10.2, rgl-1, uso-1, ptrn-1, T06A4.3, nas-37, sdha-1, rga-9, gly-3, sec-61.A, mlt-11, mthf-1, unc-53, dlg-1, R07E3.1, dep-1, cas-1,
ebax-1, abce-1, inx-15, haf-4, hsp-3, ugt-58, ctsa-2, dnbp-1, tba-4, mca-3, eef-1A.2, myrf-1, dpy-11, cam-1, srf-3, mrp-1, F54D1.6, nhx-8, cest-17, mig-23, tsp-14, grh-1, gly-8, unc-54, mct-3
